Organism: Homo sapiens
Source: ChEA3 tissue library, all tissues
Content: genes co-expressed with the factor in samples of this tissue

Co-expressed genes (300):
NSA2, CICP27, RPL10AP5, RPL21P3, RPL37P1, RP11-514P8.7, PIGG, HSPB9, CTD-2349P21.1, RPL23AP78, RPL29P2, RPL12P41, MAP7D3, FHP1, RP11-254G11.1, SIRT7, PIP4P1, AC016708.2, RPL12P27, RP11-159H3.1, GNG7, RP11-173A6.2, RP11-277B15.1, ZNF710, RP11-346D6.4,
RP11-458F8.3, FAM50B, COL19A1, SEPTIN6, INO80E, RP11-62H7.2, POLR2J4, ARHGEF2, AC092641.2, ALOX5, SETD1B, CNPPD1, IQSEC1, AC104634.3, CYBC1, SYVN1, SETD1A, TCEAL6, SIPA1, RP11-30K9.1, MTRNR2L5, ARHGAP30, AC090498.1, AC093107.7, SLC2A8,
PLEKHA2, GRK2, CD180, STX16, ZNF528, RP11-730A19.5, RPL23AP48, R3HDM2P2, RP11-686D22.3, RP1-102E24.1, FXYD1, GAK, HLA-DOB, RPS6KA1, AC009950.1, IGLV3-10, NBEAL2, NCKAP5L, TFEC, RP11-179H18.5, SMPD3, NFATC2IP, KLF13, FMNL1, ARHGAP4,
SUN2, SRRM2, EHBP1L1, ARHGAP42, FBRS, KDM2A, RP11-264F23.1, PLCB2, PPP1R18, RPL7AP31, CPT2, DENND4B, RASGRP2, ARHGAP45, ARAP1, IRF7, MCL1, ABCA7, RP11-159H22.1, LENG8, TBC1D14, RPL10P14, CBL, ANAPC2, ARHGAP17,
MYO9B, C16orf95, RAPGEF1, NHLRC3, RIN3, AKNA, DDX17, KHNYN, GRK6, DNM2, MLLT6, FAM53B, ACIN1, AP5B1, ARHGEF1, RELT, SF1, SMCR8, NR2C2, ZNF592, SRCAP, PKD1P1, TYK2, CIC, IL17RA,
ELF4, CYTH1, TRAPPC14, LRCH4, PREX1, MEF2D, PBX2, TRAPPC10, SMAD4, EP400, UPF1, KMT2B, SIN3B, TRIM66, PPP6R1, RXRA, CCDC88C, MAP3K3, SP1, TTC7A, RP11-958N24.1, ATXN1L, CREBBP, MED12, TMEM87B,
STAT6, NLRC5, CTDSP1, RPS12P5, WAS, NLRP1, CSNK1G2, DOCK2, AHSA2P, CLMB, WDR81, GMIP, ATP2A3, MED13L, MYO18A, ARRB2, KDM5C, WASH5P, ZNF865, SH3BP1, ACAP1, RNF166, C11orf21, ARHGEF18, REXO1,
CCDC120, XPO6, UBA7, PHF12, RPL24P4, NOD2, RP11-983G14.3, DOCK8, VSIR, CFP, MYO1F, DENND3, CTB-167G5.6, TMC6, ATG16L2, WDTC1, NUMA1, CSK, USP19, BAZ2A, TNRC18, PARVG, ARHGAP27, NADK, CLASRP,
TRRAP, ZNF316, MBD6, SBNO2, TGFB1, CCDC88B, NUP210, RNF169, HTT, RP11-314A20.1, SBF1, DENND1C, RP11-365F18.3, SSH2, TEP1, DNAH1, ULK1, SMAP2, INPPL1, TMEM259, NOP53, CFLAR, NPM1P25, CABIN1, ALPK1,
DCAF15, CICP14, IGF2R, ATG2A, ADGRE5, PRR12, MARK2, ENGASE, BRD10, PIK3CD, FHIP2B, SLC25A28, PRMT2IP, INPP5D, UBR4, EML3, THEMIS2, UBN1, TLN1, FRAT1, DOCK11, DHX34, ADCY7, KMT2D, VASP,
SEC16A, KDM6B, PTK2B, CD79A, DOK3, RP11-465N4.2, SNRNP70, MTMR14, ZDHHC18, STK10, KIF21B, TCP11L2, RAC2, CASP9, PHRF1, ADAM8, STAT5B, PSD4, GPSM3, MRPS25, VPS51, CUL9, DGKD, SLC9A8, CHD3,
NCKAP1L, RARA, AKAP13, MSN, ZSWIM8, PIK3R5, IRAK3, PACS1, TCIRG1, SNX1, SEPTIN9, TNK2, TMC8, GNAI2, RBM33, CDKN1B, REL, AKT1, NOP9, PCNX1, ISY1-RAB43, EFHD2, CTDP1, RNF44, HCLS1

Transcription factor: ZXDC (ZXD family zinc finger C)
